Organism: Homo sapiens
Source: KEA3, Cheng.PPI library
Content: binding partners compiled by Cheng and colleagues

Interacting proteins (10):
BCKDHA EPS8 NAA38 NR5A2 OBI1 RTCA STAT3 TERF2 TRAF4 TSLIG3B

Kinase: BCKDK (branched chain keto acid dehydrogenase kinase)
